Organism: Rattus norvegicus
Source: Rat Genome Database disease ontology annotations
Evidence codes: IEP expression pattern; IMP mutant phenotype; ISO sequence orthology

Genes annotated directly (16):
- Abcc3 (ATP binding cassette subfamily C member 3): IEP PMID:23486593
- Drd2 (dopamine receptor D2): ISO from CTD PMID:15286066 | treatment, IEP PMID:26297122
- Gad1 (glutamate decarboxylase 1): ISO from CTD PMID:7138674
- Gdnf (glial cell derived neurotrophic factor): treatment, IMP PMID:20219648
- Gnrh1 (gonadotropin releasing hormone 1): ISO from CTD PMID:2204052
- Hsd3b1 (hydroxy-delta-5-steroid dehydrogenase, 3 beta- and steroid delta-isomerase 1): IEP PMID:2149342
- Hsd3b2 (hydroxy-delta-5-steroid dehydrogenase, 3 beta- and steroid delta-isomerase 2): IEP PMID:8027581
- Lhb (luteinizing hormone subunit beta): ISO from CTD PMID:6770916
- Pgr (progesterone receptor): susceptibility, ISO PMID:15807882
- Prl (prolactin): IEP PMID:17303669; ISO from CTD PMID:17303669
- Prlr (prolactin receptor): ISO from CTD; ISO from OMIM; ISO from ClinVar PMID:25741868
- Slc6a3 (solute carrier family 6 member 3): treatment, IEP PMID:26297122
- Srd5a1 (steroid 5 alpha-reductase 1): IEP PMID:18379994
- Srd5a2 (steroid 5 alpha-reductase 2): IEP PMID:18379994
- Tbl1xr1 (TBL1X/Y related 1): ISO from ClinVar PMID:26769062
- Th (tyrosine hydroxylase): IEP PMID:21178126 | treatment, IEP PMID:26297122

Disease: hyperprolactinemia
An acquired metabolic disease that has material basis in the presence of abnormally-high levels of prolactin in the blood.
Identifier: DOID:12700
Synonyms: HPRL; Hyperprolactinaemia; hyperprolactinemias; Inappropriate Prolactin Secretion; Inappropriate Prolactin Secretion Syndrome; pregnancy-related A-G syndrome
Parent terms: is a acquired metabolic disease; is a hyperpituitarism
